Organism: Homo sapiens
Source: Enrichr library Rare Diseases GeneRIF Gene Lists
Set type: genes associated with a disease
Resource: https://www.ncbi.nlm.nih.gov/gene/about-generif

Genes (17):
- ATD (asphixiating thoracic dystrophy (chondroectodermal dysplasia-like syndrome))
- CEP120 (centrosomal protein 120)
- CFAP410 (cilia and flagella associated protein 410)
- CSPP1 (centrosome and spindle pole associated protein 1)
- DYNC2H1 (dynein cytoplasmic 2 heavy chain 1)
- DYNC2I1 (dynein 2 intermediate chain 1)
- DYNC2I2 (dynein 2 intermediate chain 2)
- DYNLT2B (dynein light chain Tctex-type 2B)
- IFT140 (intraflagellar transport 140)
- IFT172 (intraflagellar transport 172)
- IFT80 (intraflagellar transport 80)
- INVS (inversin)
- KIAA0586 (KIAA0586)
- POC1B (POC1 centriolar protein B)
- SHH (sonic hedgehog signaling molecule)
- WDR19 (WD repeat domain 19)
- WDR35 (WD repeat domain 35)

Set: Jeune syndrome
